# Chromosome 16 trisomy 16p

Organism: Homo sapiens
Source: Enrichr library Rare Diseases AutoRIF ARCHS4 Predictions
Set type: genes associated with a disease
Resource: https://amp.pharm.mssm.edu/geneshot/

Genes (200):
LDLRAD1, SLC7A2, CCDC39, CFAP57, CASR, FAM174B, PRELID3B, ENPP5, DNAI1, IAPP, AC114812.9, DCDC1, DNAH2, CLXN, DCDC2B, SLC25A34, PTEN, ABCA10, WDR38, LOC102723475, ZBBX, LRRC46, SCGN, MUC16, TSPYL1,
HYDIN, DNAJC3, CDHR3, DNAH7, CRACDL, BMP5, OR7E36P, CIMIP1, VWA3A, IL5RA, PCSK1, SAXO2, CFAP45, MUC15, MAP3K19, FAM81B, SRPRB, FNIP1, TPPP3, TMED6, PSG6, SLC44A4, CELSR1, RP11-794P6.2, ADGB,
CFAP70, MFSD6, ADCYAP1, OMG, PSG9, LRRC23, CCDC60, FXYD2, GALNT3, THAP12P7, CAPN13, TSPAN1, SPATA18, DNAH11, CR392000.1, RNF6, C11orf16, ABCC8, LRRC10B, MAFA, C7orf57, CYP4B1, DTHD1, QPCT, DSP,
CDS1, ECT2L, ERICH3, WFDC2, RSPH1, CAST, RRAGD, SHISAL2B, WFS1, CCDC78, DNAAF1, SPAG17, DNAH5, DRC7, SPEF2, SYT14, NWD1, PDX1, UBXN10, CAPSL, PPM1H, LRGUK, ABCA13, PSG11, RP11-886H22.1,
CIBAR2, G6PC2, SPAG6, KCNK16, CFAP157, ODAD2, RANBP3L, MUC4, SCGB1A1, SULF1, RP11-467J12.4, C3orf52, ENTPD3, PSG7, CYP19A1, CFAP206, LRRC18, OR5P1P, DNAH6, AC007875.2, CFAP44, PSG1, SEL1L, DTX2P1, TPD52,
TEKT4, EFR3A, CPD, SLC30A8, DNAH10, INS-IGF2, CYCSP38, TUBA4B, DNAH12, PRUNE2, APOBEC4, MIER1, ALDH3B1, LRRC71, CFAP43, SLK, ALCAM, SEC22B, CFAP61, HADH, TAS2R50, AC018641.7, ENO4, CIROZ, SPATS1,
KRT16P2, LRP11, ANO5, VWA3B, ERO1B, ITPRIPL2, DNAJA4, CXCL17, MS4A8, CHST9, TEKT1, NANOGP4, DNAI2, CCDC17, SNTN, SRSF9P1, MAP3K2, SGMS2, USP43, DRC3, ERICH5, CCDC190, CCDC33, PRDX3P4, GAS2L2,
PIH1D2, PSG4, C1orf87, CFAP221, PFKFB2, KIAA0825, CD59, FANK1, FAM216B, CFAP100, CFAP65, PSG8, DNAH9, PLEKHG7, HIPK1, FRMPD2, FOXJ1, PTPRN, CYP2B7P, PLEKHS1, BTC, DNAH3, NTSR2, WFDC6, AGBL2
